# substrate adhesion-dependent cell spreading (GO:0034446)

Organism: Rattus norvegicus
Source: miEAA, GO Annotations indirect mature

microRNAs (3):
rno-miR-124-3p rno-miR-133a-5p rno-miR-141-3p
